# ARC syndrome

Organism: Danio rerio
Source: Alliance of Genome Resources disease annotations
Evidence codes: IEA electronic annotation

A syndrome that is characterized by congenital joint contractures, renal tubular dysfunction, cholestasis, severe failure to thrive, ichthyosis and a defect in platelet alpha-granule biogenesis and that has material basis in homozygous or compound heterozygous mutation in the VPS33B gene or homozygous or compound heterozygous mutation in the VIPAR gene on chromosome 14q24.3.

Associated genes (2):
- vipas39 (VPS33B interacting protein, apical-basolateral polarity regulator, spe-39 homolog): implicated via orthology, IEA based on Vipas39 (Mmu), Vps16B (Dme)
- vps33b (VPS33B late endosome and lysosome associated): implicated via orthology, IEA based on Vps33B (Dme), Vps33b (Mmu), vps-33.2 (Cel)

Identifier: DOID:0050763
Synonyms: ARCS; arthrogryposis multiplex congenita, renal dysfunction, and cholestasis; arthrogryposis, renal dysfunction, and cholestasis; Arthrogryposis, renal dysfunction and cholestasis (ARC) syndrome; ARTHROGRYPOSIS, RENAL DYSFUNCTION, AND CHOLESTASIS SYNDROME; arthrogryposis-renal dysfunction-cholestasis
Parent terms: is a autosomal recessive disease; is a arthrogryposis multiplex congenita; is a kidney failure; is a cholestasis; is a syndrome
Child terms with annotated genes: arthrogryposis, renal dysfunction, and cholestasis 1 (1); arthrogryposis, renal dysfunction, and cholestasis 2 (1)
